ELL3 (Homo sapiens): relations recorded in MSigDB transcription factor motif sets

ELL3 has its expression controlled by LMO2; MYOD1; REPIN1; TCF3; ZEB1.